Gene list: PMC5728719-elife-28415-fig2-data1.xlsx-11 Front V 15 Front DE Dn txt-Name
Species: Homo sapiens
Database: Enrichr library Rummagene signatures
Study: PMC5728719
Set type: gene sets mined from supplementary tables of open-access papers
Resource: https://rummagene.com/

Labelled down (351):
ABCA13, ABHD3, ABI3BP, ACSL5, ACTA1, ACTC1, ACTG2, ACVRL1, ADAMTSL3, ADIPOQ, ADPRHL1, AGTR2, AIF1L, AIRE, ALPK2, ALX1, AMPD1, ANGPT1, ANGPT2, AOC1, APOBEC2, APOLD1, AQP8, AREG, ARHGAP22,
ARHGAP25, ARHGAP40, ARID5B, ASB12, ASB15, ASB2, ATF3, ATP12A, B3GAT2, BAMBI, BARX1, BCL2L15, BEST1, BEST3, BRD2, C7, CA2, CALCRL, CALD1, CAMKV, CARD9, CARMIL3, CASR, CAVIN1, CBFA2T3,
CBX7, CCN4, CD109, CDH5, CIDEC, CLIC5, CLMP, CNMD, COL12A1, COL19A1, COL25A1, COL4A4, COLEC11, CPEB2, CPED1, CPLX1, CRB1, CRP, CRYBA2, CSF1R, CSRP2, CSRP3, CTNNA3, CXCL12, CYGB,
CYP26A1, CYP2R1, DAB2, DAPK3, DDC, DES, DLX1, DLX3, DLX5, DLX6, DSCAM, DUSP26, EBF3, EDN1, EDNRA, ELAPOR1, ELN, EPN3, ERC2, ESAM, ESR2, ETNPPL, F2RL2, FAM20A, FAM81A,
FAS, FBLN5, FES, FGF1, FGF20, FGL1, FHL1, FHL5, FIBIN, FILIP1L, FLI1, FOXC2, FOXE3, FOXO1, FSCN2, FSTL5, FXYD6, FXYD6P3, G0S2, GABRA5, GABRG3, GAD2, GAL, GASK1B, GATA2,
GATA4, GDF5, GJA3, GPC3, GPR146, GPR88, GRIN3A, GRK5, GSC, GUCY1A2, GUCY2C, HAND1, HAVCR1, HCN4, HDAC9, HEG1, HGD, HHEX, HK3, HLX, HRG, HSPB1, HSPB7, HSPB8, IFI27,
IFI27L1, IFI27L2, IGFBP7, IL13RA2, IL1RAPL2, INHA, INHBA, INPP4B, INSYN1, ISL1, ITGA8, ITGB5, KCNJ2, KCNJ5, KCNK9, KCTD12, KCTD14, KDR, KIF26B, KLHL31, KLHL4, KLHL6, LAD1, LDB3, LDHA,
LMCD1, LMNA, LMOD1, LMOD2, LPL, LRRC52, LRRC56, MAB21L1, MAB21L2, MALRD1, MAPKAPK2, MARCO, MECOM, METAP1D, MFAP3L, MME, MMP2, MMP9, MSC, MTERF2, MXRA7, MYBPC3, MYCT1, MYF5, MYF6,
MYH14, MYL1, MYL2, MYL3, MYO15A, MYOCD, MYOM1, MYOM2, NANOS1, NARF, NEURL1B, NEXN, NFATC1, NFIB, NKX2-8, NMNAT3, NODAL, NPAS2, NPBWR1, NR0B1, NRN1, OBSCN, OLFML2B, OR5AS1, OSGIN1,
OTC, OTOA, OTX2, PALM2AKAP2, PALMD, PARD6A, PCDHA11, PCP4, PDGFB, PGLYRP2, PI16, PIGG, PITX2, PKP2, PLB1, PLVAP, PMEPA1, POPDC1, POPDC2, POPDC3, POU1F1, POU4F3, PPP1R14C, PPP1R17, PPP1R3C,
PRDM6, PRICKLE1, PROCR, PROK1, PROZ, PRR16, PRRX1, PRRX2, PRSS23, RAB25, RAC2, RAI14, RAMP2, RASGRP3, RASSF5, RASSF9, RBM24, RBPMS2, RCSD1, REM1, RERG, RFLNB, RGS3, RGS6, RHOC,
RHOH, RIPPLY1, RPS6KB2, RSPH9, RUNX1T1, SACK1F, SATB2, SH3BGR, SIAH3, SIM1, SIM2, SKAP1, SLC25A12, SLC25A30, SLC30A10, SLC45A3, SLC46A1, SLC67A1, SLC6A7, SMAD6, SMARCA4, SMPX, SMYD1, SNAI1, SPNS3,
SPRY4, SPTBN5, SRL, SSPN, STEAP4, STOM, SUSD5, SYNPO2, SYT4, SYTL3, TACR3, TAGLN, TBX2, TBX20, TBX3, TBXA2R, TECRL, TENT5A, TFAP2C, TFPI2, TGM4, TIMP3, TINAGL1, TLE5, TMEM37,
TMEM45A, TMOD1, TMPRSS4, TNFSF11, TNNC1, TNNC2, TNNI1, TNNI2, TNNT2, TPM1, TRIM27, TRIM55, TSC22D3, TTN, TWIST1, UNC5B, UTS2R, VCAM1, VWF, WDR17, WFDC1, WNT5A, XIRP1, ZAP70, ZNF385B,
ZNF536
